Organism: Homo sapiens
Source: Harmonizome dataset GeneSigDB Published Gene Signatures
Set type: PubMedID
Association: gene-PubMedID associations by PubMedID of publication reporting gene signature
Measurement: association by data aggregation

Genes (23):
MMUT, RAC2, HLA-DQA1, CXCL9, CD40, KIAA0319, PTGS1, IRF9, PNPLA4, TNFSF10, GRB2, VCAM1, ENPP2, CYTIP, CEACAM1, FYB1, IFI44L, CCL18, IFI30, MX1, TP53BP1, CAT, STAT1

Gene list: 16938647-Table2a
Study: PMID:16938647
Link: http://genesigdb.org/genesigdb/signaturedetail.jsp?signatureId=16938647-Table2a
